Pathway: nitrogenous bisphosphonate pharmacodynamics pathway
Species: Rattus norvegicus
Database: Rat Genome Database Pathway Ontology annotations
Description: The pathway of nitrogenous bisphosphonate-target interaction and of the biochemical or physiological responses to them. They include alendronate, ibandronate, pamidronate or risedronate. Genetic variations can cause differences in the response of the organism to the drug.
Identifier: PW:0001624
Parent terms: is a nitrogenous bisphosphonate drug pathway
Child terms with annotated genes: risedronate pharmacodynamics pathway (22); alendronate pharmacodynamics pathway (22); pamidronate pharmacodynamics pathway (22)
Evidence codes: ISO sequence orthology

Genes annotated directly: ISO from SMPDB (22):
Acat2 Cyp51 Dhcr24 Ebp Fdft1 Fdps Ggps1 Hmgcr Hmgcs1 Hsd17b7 Idi1 Lipa Lss Msmo1 Mvd Mvk Nsdhl Pmvk Sc5d Soat1 Sqle Tm7sf2
